Gene list: mir622
Species: Homo sapiens
Database: Harmonizome dataset GeneRIF Biological Term Annotations
Description: microRNA 622. microRNAs (miRNAs) are short (20-24 nt) non-coding RNAs that are involved in post-transcriptional regulation of gene expression in multicellular organisms by affecting both the stability and translation of mRNAs. miRNAs are transcribed by RNA polymerase II as part of capped and polyadenylated primary transcripts (pri-miRNAs) that can be either protein-coding or non-coding. The primary transcript is cleaved by the Drosha ribonuclease III enzyme to produce an approximately 70-nt stem-loop precursor miRNA (pre-miRNA), which is further cleaved by the cytoplasmic Dicer ribonuclease to generate the mature miRNA and antisense miRNA star (miRNA*) products. The mature miRNA is incorporated into a RNA-induced silencing complex (RISC), which recognizes target mRNAs through imperfect base pairing with the miRNA and most commonly results in translational inhibition or destabilization of the target mRNA. The RefSeq represents the predicted microRNA stem-loop. [provided by RefSeq, Sep 2009] (NCBI Entrez Gene Database, 693207)
Set type: biological term
Association: gene-biological term associations from literature-supported statements describing functions of genes
Measurement: association by literature curation

Genes (3):
- MIR622 (microRNA 622)
- ING1 (inhibitor of growth family member 1)
- KRAS (KRas proto-oncogene, GTPase)
